Organism: Homo sapiens
Source: GenCC gene-disease validity submissions

Genes (1):
- MYRF (myelin regulatory factor): strong (autosomal dominant, Ambry Genetics); strong (autosomal dominant, Labcorp Genetics (formerly Invitae)) PMID:29446546 PMID:30070761; strong (autosomal dominant, G2P) PMID:29446546 PMID:30070761; strong (autosomal dominant, PanelApp Australia) PMID:29265453 PMID:29446546; 2 more

Disease: cardiac-urogenital syndrome
Identifier: MONDO:0032653
